Organism: Mus musculus
Source: Mouse Genome Informatics, Mammalian Phenotype annotations of single-gene genotypes

Genes whose perturbation gives this phenotype (1):
- Nfe2 (nuclear factor, erythroid derived 2): Nfe2<tm1.1Hlpa>/? PMID:30755419

Phenotype: increased acute myeloid leukemia incidence
higher than normal incidence of cancer characterized by rapid onset of abnormal leukocyte proliferation, manifesting as a severe bleeding disorder from coagulation abnormalities, and bone marrow infiltration of abnormal myelocytes
Identifier: MP:0020838
Synonyms: increased acute granulocytic leukemia incidence; increased acute myeloblastic leukemia incidence; increased acute myelogenous leukemia incidence; increased acute nonlymphocytic leukemia incidence; increased AML incidence; increased ANLL incidence
Parent terms: is a increased leukemia incidence
